Organism: Homo sapiens
Source: Enrichr library BioPlex 2017
Set type: proteins that physically interact with the named protein or belong to its complex
Resource: http://bioplex.hms.harvard.edu/

Genes (23):
- AP5M1 (adaptor related protein complex 5 subunit mu 1)
- CCT2 (chaperonin containing TCP1 subunit 2)
- CCT3 (chaperonin containing TCP1 subunit 3)
- CLUH (CLUH binding protein of NUMT mRNA)
- COPS2 (COP9 signalosome subunit 2)
- COPS3 (COP9 signalosome subunit 3)
- COPS4 (COP9 signalosome subunit 4)
- COPS5 (COP9 signalosome subunit 5)
- COPS6 (COP9 signalosome subunit 6)
- COPS7B (COP9 signalosome subunit 7B)
- COPS8 (COP9 signalosome subunit 8)
- CUL4A (cullin 4A)
- CUL4B (cullin 4B)
- DDB1 (damage specific DNA binding protein 1)
- DKC1 (dyskerin pseudouridine synthase 1)
- GLMN (glomulin)
- GPS1 (G protein pathway suppressor 1)
- HSPD1 (heat shock protein family D (Hsp60) member 1)
- IMPDH1 (inosine monophosphate dehydrogenase 1)
- LONP1 (lon peptidase 1, mitochondrial)
- NEUROG3 (neurogenin 3)
- PFDN2 (prefoldin subunit 2)
- PIM1 (Pim-1 proto-oncogene, serine/threonine kinase)

Gene list: DCAF4
